FCGR1A
Homo sapiens, Harmonizome dataset Pathway Commons Protein-Protein Interactions

Fc fragment of IgG, high affinity Ia, receptor (CD64). This gene encodes a protein that plays an important role in the immune response. This protein is a high-affinity Fc-gamma receptor. The gene is one of three related gene family members located on chromosome 1. [provided by RefSeq, Jul 2008] (NCBI Entrez Gene Database, 2209)

Link: http://www.ncbi.nlm.nih.gov/gene/2209
Set type: interacting protein
Association: protein-protein associations from low-throughput or high-throughput protein-protein interaction data
Measurement: association by data aggregation

Genes (152):
ABI1, ABI2, AKT1, AKT2, AKT3, APCS, AXL, B2M, BAIAP2, BCR, BRK1, BTC, BTK, CBL, CD19, CD28, CD80, CD86, CDC37, CEP43, CNTRL, CPSF6, CRKL, CRP, CUX1,
CYFIP2, EGF, EGFR, ERBB2, ERBB3, ERBB4, EREG, FCAR, FCGR3A, FGF1, FGF10, FGF16, FGF17, FGF18, FGF19, FGF2, FGF20, FGF22, FGF23, FGF3, FGF4, FGF5, FGF6, FGF7, FGF8,
FGF9, FGFR1, FGFR1OP2, FGFR2, FGFR3, FGFR4, FGR, FRS2, FYN, GAB1, GAB2, GNB1, GNB2, GNB3, GNB4, GNB5, GNG10, GNG11, GNG12, GNG13, GNG2, GNG3, GNG4, GNG5, GNG7,
GNG8, GNGT1, GNGT2, GRAP2, GRB2, HBEGF, HCK, HLA-E, HRG, HSP90AA1, IRS1, IRS2, ITK, KDR, KIT, KITLG, KL, KLB, KLRC2, KLRD1, KLRK1, LAT, LAT2, LCK, LCP2,
LILRB2, LRRFIP1, LYN, MYO18A, NCKAP1, NRG1, NRG2, NRG3, NRG4, PDGFA, PDGFB, PDGFRA, PDGFRB, PDPK1, PIK3AP1, PIK3CA, PIK3CB, PIK3CD, PIK3CG, PIK3R1, PIK3R2, PIK3R3, PIK3R5, PIK3R6, PIP5K1A,
PIP5K1B, PIP5K1C, PLCG1, PLCG2, PTPN11, RAC1, RHOA, SH2D2A, SHC1, SOS1, SRC, SYK, TEC, TRAT1, TREM2, TRIM24, TXK, TYROBP, VAV1, VAV2, VAV3, VEGFA, WASF1, WASF2, WASF3,
YES1, ZMYM2
